Organism: Homo sapiens
Source: DrugCentral

Targets (10):
- ABCB11 (ATP binding cassette subfamily B member 11): pIC50 5.28; transporter
- ABCC8 (ATP binding cassette subfamily C member 8): blocker; mechanism of action; pKd 9.523; ion channel
- ABCC9 (ATP binding cassette subfamily C member 9): blocker; pKi 8.21; ion channel
- CFTR (CF transmembrane conductance regulator): blocker; pKi 4.66; ion channel
- CISD1 (CDGSH iron sulfur domain 1): pKi 5.78; unclassified
- CYP2C9 (cytochrome P450 family 2 subfamily C member 9): inhibitor; pIC50 5.795; enzyme
- KCNH2 (potassium voltage-gated channel subfamily H member 2): pIC50 4.13; ion channel
- KCNJ11 (potassium inwardly rectifying channel subfamily J member 11): blocker; pKi 8.21; ion channel
- NLRP3 (NLR family pyrin domain containing 3): pIC50 4.92; unclassified
- PPARG (peroxisome proliferator activated receptor gamma): pKi 6.18; nuclear hormone receptor

Compound: glibenclamide
